microRNA set: NONHSAG041757
Species: Homo sapiens
Database: miEAA, NPInter mature

microRNAs (2):
hsa-miR-10b-3p, hsa-miR-10a-3p
